# initial meiotic spindle pole body separation

Organism: Candida dubliniensis CD36
Source: Gene Ontology annotations
Aspect: biological process
Evidence codes: IEA electronic annotation

The release of duplicated meiotic spindle pole bodies (SPBs).

Genes annotated directly (1):
- NUF2 (kinetochore-associated Ndc80 complex subunit): acts upstream of or within, IEA

Identifier: GO:0140456
Synonyms: initial spindle pole body separation involved in meiosis I; meiotic spindle pole body duplication
Parent terms: is a spindle pole body separation; is a meiotic cell cycle process
